Gene set: GOMF_ATPASE_INHIBITOR_ACTIVITY
Species: Mus musculus
Database: MSigDB 2026.2.Mm, GO molecular function
Description: ATPase inhibitor activity
Exact source: GO:0042030

Members (7):
- Fnip1 (folliculin interacting protein 1)
- Fnip2 (folliculin interacting protein 2)
- Tsc1 (TSC complex subunit 1)
- Hdac6 (histone deacetylase 6)
- Pln (phospholamban)
- Agrn (agrin)
- Atp5if1 (ATP synthase inhibitory factor subunit 1)
